# PI-103

Organism: Homo sapiens
Source: DGIdb

Targets (20):
- CLK4 (CDC like kinase 4): DTC
- DAPK3 (death associated protein kinase 3): DTC
- HIPK2 (homeodomain interacting protein kinase 2): DTC
- MTOR (mechanistic target of rapamycin kinase): inhibitor; GuideToPharmacology, MyCancerGenome
- PIK3C2A (phosphatidylinositol-4-phosphate 3-kinase catalytic subunit type 2 alpha): inhibitor; MyCancerGenome
- PIK3C2B (phosphatidylinositol-4-phosphate 3-kinase catalytic subunit type 2 beta): inhibitor; GuideToPharmacology, MyCancerGenome
- PIK3C2G (phosphatidylinositol-4-phosphate 3-kinase catalytic subunit type 2 gamma): inhibitor; MyCancerGenome
- PIK3C3 (phosphatidylinositol 3-kinase catalytic subunit type 3): inhibitor; MyCancerGenome
- PIK3CA (phosphatidylinositol-4,5-bisphosphate 3-kinase catalytic subunit alpha): inhibitor; GuideToPharmacology, JAX-CKB, MyCancerGenome
- PIK3CB (phosphatidylinositol-4,5-bisphosphate 3-kinase catalytic subunit beta): inhibitor; GuideToPharmacology, MyCancerGenome
- PIK3CD (phosphatidylinositol-4,5-bisphosphate 3-kinase catalytic subunit delta): inhibitor; GuideToPharmacology, MyCancerGenome
- PIK3CG (phosphatidylinositol-4,5-bisphosphate 3-kinase catalytic subunit gamma): inhibitor; GuideToPharmacology, MyCancerGenome
- PIK3R1 (phosphoinositide-3-kinase regulatory subunit 1): inhibitor; MyCancerGenome
- PIK3R2 (phosphoinositide-3-kinase regulatory subunit 2): inhibitor; MyCancerGenome
- PIK3R3 (phosphoinositide-3-kinase regulatory subunit 3): inhibitor; MyCancerGenome
- PIK3R4 (phosphoinositide-3-kinase regulatory subunit 4): inhibitor; MyCancerGenome
- PIK3R5 (phosphoinositide-3-kinase regulatory subunit 5): inhibitor; MyCancerGenome
- PIK3R6 (phosphoinositide-3-kinase regulatory subunit 6): inhibitor; MyCancerGenome
- PIM3 (Pim-3 proto-oncogene, serine/threonine kinase): DTC
- PRKDC (protein kinase, DNA-activated, catalytic subunit): inhibitor; GuideToPharmacology
